Organism: Homo sapiens
Source: Enrichr library Rummagene transcription factors
Set type: gene sets mined from supplementary tables of open-access papers
Resource: https://rummagene.com/

Genes (203):
ABCB5, ACACB, ACAD10, ACSS3, AKAP13, ALDH1L2, AMPH, ANKAR, ANKDD1B, ANKRD12, ANKS1B, AOPEP, AP1G1, APOBEC4, APP, ARID2, ARSB, ATP2B1, ATP2B2, ATXN1, AXIN2, B3GALT5, BAZ2B, BBS9, BRINP2,
BTBD3, BTN2A1, BTN2A2, BTN2A3P, C2CD2, C8orf44-SGK3, CALCOCO1, CARMIL1, CC2D2A, CCDC150, CCDC180, CDC73, CDH18, CEP128, CEP78, CFL2, CHD1, CHD2, CKAP4, CLASP1, CLK3, CMSS1, CNTN4, CNTNAP2, COL22A1,
COMMD2, CPEB1, CSH1, CSH2, CSHL1, CUL4B, DAPK1, DDB1, DENND1A, DGKH, DIAPH1, DICER1, DIP2B, DNAH5, DNAJC18, DNPEP, E2F8, ELP2, EPB41L2, ERBB4, ESR1, ESRP1, ESRRG, FFAR2, FNDC7,
FRY, GCNT1, GH1, GH2, GLI3, GOLGA1, GRB14, GREB1, GRID2, GRIN2A, GSN, GXYLT1, H2AC4, H2AC8, HAUS1, IFT43, ITPRID2, IVNS1ABP, KALRN, KANSL3, KCNH8, KCNMA1, KDM6A, KIAA1217, KIF23,
KIZ, LEMD3, LIMA1, LRIG1, LRRD1, LUC7L, MATCAP1, MATN3, MGME1, MIX23, MLIP, MSI2, MTMR4, MUSK, MYO1H, MYO5C, NAALADL2, NARS2, NBEA, NREP, NRF1, PARVA, PATJ, PGLYRP3, PHF20L1,
PHGDH, PHOSPHO2, PLA2G4A, PLEKHH1, PLEKHM2, PMPCB, PODXL, PPFIA2, PPP1R36, PPP4R3A, PRCC, PRKCH, PRMT2, PRP4K, PRPF38B, PRR13, PRRT3, PTCH1, PTEN, PTPRJ, PTPRO, R3HDM1, R3HDM2, RAB35, RBM25,
RGS6, RGSL1, RHBDD1, RHOBTB3, RNF10, RNF103, RNF144B, RUNX1T1, SART3, SASH1, SATB2, SEC31B, SETD5, SGK3, SIX1, SLC16A1, SLC22A10, SLC22A23, SLC22A25, SLC22A9, SMAP2, SND1, SPTAN1, SRP72, SUCO,
SV2B, SYT15, SYT15B, TACC2, TANK, TEX10, TEX2, THOC2, THSD4, TMEM94, TPD52L1, TRAPPC6B, TSC22D1, TTC23, TTC8, TTLL5, TTN, UBE2A, UEVLD, UMODL1, USP43, VEPH1, VTCN1, ZBTB38, ZC3H11A,
ZC3H11B, ZCCHC8, ZNF263

Set: PMC6828764-41419 2019 2062 MOESM2 ESM.xlsx-GATA3 UTX Promoter gene-Symbol GATA3
Study: PMC6828764
